U031
Homo sapiens, Harmonizome dataset Sanger Dependency Map Cancer Cell Line Proteomics

Link: https://cellmodelpassports.sanger.ac.uk/passports/SIDM00112
Set type: cell line
Association: gene-cell line associations by differential expression of genes across cell lines
Measurement: protein expression by mass spectrometry

Higher abundance (98):
- ACO1 (aconitase 1)
- AGL (amylo-alpha-1,6-glucosidase and 4-alpha-glucanotransferase)
- AMIGO2 (adhesion molecule with Ig like domain 2)
- AMOT (angiomotin)
- ARCN1 (archain 1 coat protein complex I subunit delta)
- ATF2 (activating transcription factor 2)
- C2CD2 (C2 calcium dependent domain containing 2)
- CCDC50 (coiled-coil domain containing 50)
- CD151 (CD151 molecule (Raph blood group))
- CDC42EP2 (CDC42 effector protein 2)
- CHMP1A (charged multivesicular body protein 1A)
- COL4A2 (collagen type IV alpha 2 chain)
- COPG1 (coat protein complex I subunit gamma 1)
- COPZ1 (coat protein complex I subunit zeta 1)
- CORO1C (coronin 1C)
- COTL1 (coactosin like F-actin binding protein 1)
- CPSF4 (cleavage and polyadenylation specific factor 4)
- CTSZ (cathepsin Z)
- DCBLD2 (discoidin, CUB and LCCL domain containing 2)
- DLG1 (discs large MAGUK scaffold protein 1)
- DNLZ (DNL-type zinc finger)
- DYSF (dysferlin)
- EEA1 (early endosome antigen 1)
- EHD1 (EH domain containing 1)
- EIF6 (eukaryotic translation initiation factor 6)
- EPDR1 (ependymin related 1)
- EPS8L2 (EPS8 signaling adaptor L2)
- ERCC4 (ERCC excision repair 4, endonuclease catalytic subunit)
- EZR (ezrin)
- FHL2 (four and a half LIM domains 2)
- FIBP (FGF1 intracellular binding protein)
- FLII (FLII actin remodeling protein)
- FLNC (filamin C)
- GLMN (glomulin)
- GNB3 (G protein subunit beta 3)
- GPR82 (G protein-coupled receptor 82)
- HGS (hepatocyte growth factor-regulated tyrosine kinase substrate)
- HSP90AB4P (heat shock protein 90 alpha family class B member 4, pseudogene)
- IGF2BP2 (insulin like growth factor 2 mRNA binding protein 2)
- IKBIP (IKBKB interacting protein)
- ILK (integrin linked kinase)
- ITM2B (integral membrane protein 2B)
- KIFC3 (kinesin family member C3)
- KRT80 (keratin 80)
- LARP4 (La ribonucleoprotein 4)
- LIMS1 (LIM zinc finger domain containing 1)
- LMCD1 (LIM and cysteine rich domains 1)
- LOC101929615
- LPP (LIM domain containing preferred translocation partner in lipoma)
- LRRC20 (leucine rich repeat containing 20)
- LRRN4 (leucine rich repeat neuronal 4)
- MAP2K4 (mitogen-activated protein kinase kinase 4)
- MAP7D1 (MAP7 domain containing 1)
- MCAM (melanoma cell adhesion molecule)
- MICALL2 (MICAL like 2)
- MKRN2 (makorin ring finger protein 2)
- MVP (major vault protein)
- MYLK (myosin light chain kinase)
- NDC80 (NDC80 kinetochore complex component)
- NMD3 (NMD3 ribosome export adaptor)
- PACS1 (phosphofurin acidic cluster sorting protein 1)
- PALLD (palladin, cytoskeletal associated protein)
- PARD6B (par-6 family cell polarity regulator beta)
- PARVA (parvin alpha)
- PAWR (pro-apoptotic WT1 regulator)
- PEA15 (proliferation and apoptosis adaptor protein 15)
- PFKP (phosphofructokinase, platelet)
- PLCB4 (phospholipase C beta 4)
- PLEKHF2 (pleckstrin homology and FYVE domain containing 2)
- POLR2D (RNA polymerase II subunit D)
- PPME1 (protein phosphatase methylesterase 1)
- PROCR (protein C receptor)
- PSMD2 (proteasome 26S subunit ubiquitin receptor, non-ATPase 2)
- PTPN11 (protein tyrosine phosphatase non-receptor type 11)
- RANGAP1 (Ran GTPase activating protein 1)
- RBMS2 (RNA binding motif single stranded interacting protein 2)
- REL (REL proto-oncogene, NF-kB subunit)
- REXO2 (RNA exonuclease 2)
- RIC8A (RIC8 guanine nucleotide exchange factor A)
- RIN1 (Ras and Rab interactor 1)
- RNF185 (ring finger protein 185)
- RPGRIP1L (RPGRIP1 like)
- RPL13 (ribosomal protein L13)
- SH2D3C (SH2 domain containing 3C)
- SUMF1 (sulfatase modifying factor 1)
- TAX1BP3 (Tax1 binding protein 3)
- TES (testin LIM domain protein)
- TFIP11 (tuftelin interacting protein 11)
- TIGAR (TP53 induced glycolysis regulatory phosphatase)
- TPM2 (tropomyosin 2)
- TRIP6 (thyroid hormone receptor interactor 6)
- TSLIG2 (tRNA splicing ligase complex subunit 2)
- TTYH3 (tweety family member 3)
- TUBB6 (tubulin beta 6 class V)
- TWF2 (twinfilin actin binding protein 2)
- UBE2H (ubiquitin conjugating enzyme E2 H)
- USP10 (ubiquitin specific peptidase 10)
- ZYX (zyxin)

Lower abundance (98):
NDUFS2, EPCAM, PCBP4, FBXL20, NDUFS6, ASB7, DCTN5, DKC1, SPTBN2, SNX18, BUB1B, SH3BGRL2, RPAIN, SENP3, LENG1, GMIP, PHF23, SYNC, LAMA4, MT1F, ZNF146, FBLIM1, CNTRL, DDX31, ITIH3,
CDCA7, RPUSD2, UXT, TRIAP1, NDUFB2, CDK12, NDUFB3, PDS5A, NCOA7, PAF1, CACUL1, PTK2B, MDH2, TUT1, SLC44A1, MECP2, EMC10, IKBKG, TRIT1, UBR7, VPS41, CENPH, NRM, PPIL4, IL13RA1,
ATAD5, TRPM4, ATL2, LLGL2, NUDT8, HMGN5, ADD3, FBLN1, RAB30, SCGN, REXO4, POU2F1, OR4K3, SLC9A6, PNKD, SPNS1, PRKACA, PLXND1, NDUFB7, CHLSN, INTS3, BOD1L1, CAPN7, COA7, VAV2,
ITGB3, TMEM126B, VRK3, SLC12A7, FMN2, LOXL1, TIPE3, STARD10, EPSTI1, HPCAL1, CTDSPL2, PARD3B, GPRASP2, RPRD1A, NUSAP1, NDUFA7, GPR143, SCRN3, SLC6A16, METTL2B, ECSIT, OSBPL8, ARHGAP4
